Organism: Rattus norvegicus
Source: Gene Ontology annotations
Aspect: biological process
Evidence codes: IEA electronic annotation; ISO sequence orthology

Genes annotated directly (4):
- Ext1 (exostosin glycosyltransferase 1): acts upstream of or within, ISO | acts upstream of or within positive effect, ISO
- Kif16b (kinesin family member 16B): involved in, ISO
- Mixl1 (Mix paired-like homeobox 1): acts upstream of or within, ISO | involved in, IEA
- Sox17 (SRY-box transcription factor 17): acts upstream of or within, ISO | involved in, IEA; ISO

Genes annotated directly: acts upstream of or within, ISO (32):
- Arc (activity-regulated cytoskeleton-associated protein)
- Bmp4 (bone morphogenetic protein 4)
- Bmpr1a (bone morphogenetic protein receptor type 1A)
- Bptf (bromodomain PHD finger transcription factor)
- Cfc1 (cryptic, EGF-CFC family member 1)
- Dab2 (DAB adaptor protein 2)
- Dkk1 (dickkopf WNT signaling pathway inhibitor 1)
- Epb41l5 (erythrocyte membrane protein band 4.1 like 5)
- Gdf1 (growth differentiation factor 1)
- Gdf3 (growth differentiation factor 3)
- Hdac1 (histone deacetylase 1)
- Hhex (hematopoietically expressed homeobox)
- Hnf1b (HNF1 homeobox B)
- Lhx1 (LIM homeobox 1)
- Med12 (mediator complex subunit 12)
- Nckap1 (NCK-associated protein 1)
- Nkx2-1 (NK2 homeobox 1)
- Nodal (nodal growth differentiation factor)
- Nog (noggin)
- Notch1 (notch receptor 1)
- Onecut1 (one cut homeobox 1)
- Otx2 (orthodenticle homeobox 2)
- Pax9 (paired box 9)
- Pelo (pelota mRNA surveillance and ribosome rescue factor)
- Pthlh (parathyroid hormone-like hormone)
- Smad2 (SMAD family member 2)
- Smad3 (SMAD family member 3)
- Smad4 (SMAD family member 4)
- Tgfb1 (transforming growth factor, beta 1)
- Tnrc6a (trinucleotide repeat containing adaptor 6A)
- Tnrc6c (trinucleotide repeat containing adaptor 6C)
- Wnt8a (Wnt family member 8A)

Shown not to apply (1):
- Dab2 : acts upstream of or within, ISO

Further genes annotated to more specific terms (45):
Brd3 Cdc73 Col11a1 Col12a1 Col4a2 Col6a1 Col7a1 Col8a1 Ctnnb1 Ctr9 Dusp1 Dusp4 Dusp5 Eomes Fgf8 Fn1 Gata4 Gata6 Hmga2 Hsbp1 Inhba Itga4 Itga5 Itga7 Itgav
Itgb2 Itgb5 Lama3 Lamb1 Lamb3 Leo1 Mmp14 Mmp15 Mmp2 Mmp8 Mmp9 Nanog Paf1 Pou5f1 Rtf1 Setd2 Sox2 Sox7 Vtn Zfp36l1

GO term: endoderm development
The process whose specific outcome is the progression of the endoderm over time, from its formation to the mature structure. The endoderm is the innermost germ layer that develops into the gastrointestinal tract, the lungs and associated tissues.
Identifier: GO:0007492
Parent terms: is a tissue development; is a animal gross anatomical part developmental process
Child terms with annotated genes: endoderm formation (52); mesendoderm development (4)
